negative regulation of secondary growth
Arabidopsis thaliana, Gene Ontology annotations

Any process that stops, prevents or reduces the frequency, rate or extent of secondary growth.

Identifier: GO:2000604
Parent terms: is a negative regulation of growth; is a regulation of secondary growth
Regulates: negatively regulates secondary growth
Aspect: biological process
Evidence codes: IMP mutant phenotype

Genes annotated directly (1):
- MOL1 (Leucine-rich repeat transmembrane protein kinase family protein): acts upstream of or within, IMP PMID:21379334
